# SOX9 (SRY-box transcription factor 9)

Organism: Homo sapiens
Source: ChEA3 tissue library, brain
Content: genes co-expressed with the factor in samples of this tissue

Co-expressed genes (300):
MIR9-1HG, SYNE2, FOXG1, ITGB8, PTPRZ1, FABP7, CREB5, SLC35F1, RP11-673C5.1, NBPF14, KLHDC8A, TCF4, SRGAP2C, SEMA5A, TOB1, LHX2, SDCBP, NBPF10, ANGPTL1, SALL3, BNIP3L, IGDCC4, SOX6, FAM171B, NFIA,
SNRPGP10, POGZ, TCF12, C3orf70, FAM111A, RFTN2, AEBP2, CSNK1A1, DLX2, CTNND1, MYORG, NR2E1, DLX1, C6orf62, PPP6R3, ELOVL2, PTGFRN, SEPTIN7, OTX1, PON2, NHSL1, CHD9, PHIP, RP11-572P18.1, ETV1,
RPL7, TMBIM6, HOPX, MARCKS, SRGAP2B, ANKRD10, CRB1, RP1-76C18.1, MAP3K1, RAB31, SNCAIP, SLC1A3, LRRC3B, RDH16, FBXL7, ABCA1, MPPED2, PPP1CB, DLG5, SRSF6, CFTR, AP002962.1, PCMTD2, NPAS3, SCRG1,
HBP1, TLK1, DDX3X, ATOSA, SF3B1, SALL1, WEE1, DPYSL2, TRIB2, HEY1, GPR137B, NBPF19, NUSAP1, HMGCS1, ZNF292, ZNF662, TNC, ARID2, LRP4, GSTM2, RSPRY1, ARRDC3, NOTCH2, RIMKLB, CNOT9,
SP8, GLCCI1, LDHAL6CP, MOXD1, SLC15A2, ADAM9, BCLAF1, SOX4, HEATR5A, ARHGEF6, DMRTA2, ZNF532, FZD8, PLCE1, CCND2, TECRL, PRKD3, KAT6B, TFAP2C, SEPTIN2, DDX5, SCHIP1, SREK1, CKB, HMGB1,
RANBP17, ARX, BZW1, PTGR3, VCAM1, RFX3, RBPJ, ETNK1, DBI, KLHL28, PUM2, PDCD4, MMS22L, B3GALT1, ARHGAP31, MEGF10, SULT1C4, THUMPD1, ALG10B, HAT1, CNGA3, KANSL1, CASP2, UHRF2, MTSS1,
INSL6, LIPG, CAPZA2, CAMK2D, POGLUT1, VEPH1, ZNF22, SLC5A1, XYLT1, ANP32E, UBE4A, AASS, ZEB1, ALPK1, PAG1, ANKFN1, CNOT2, CCDC14, SRSF3, ZNF410, THOC2, ANTXR1, EYA4, GLYATL1, STON2,
IFI44L, IPO9, PHLPP1, DDAH1, FNIP1, PLPP3, SUB1, SEPTIN11, REV3L, SLC22A25, EIF4E, C9orf72, CYSLTR2, KDM3A, DELEC1, CACNB2, MASP1, TFPI, BCAN, ADAMTS6, EFCAB3, SELENON, ARL6IP1, NUP107, TEX35,
TP53, ACSM2A, KMT2C, APOL6, SEMA6A, ZNF286A, HIF1A, HEG1, ZNF117, TIGD1, CHST3, ZNF835, CLEC17A, TGIF1, ZBTB10, QKI, GNAI3, EZR, FOXO3, NCAN, PCDHGC3, MIER1, LDHB, RP11-460G11.2, NBPF26,
POTEC, RP4-635E18.9, ETV5, AKR1B15, NFIB, CFAP69, TEAD1, APOL4, PLEKHH2, C18orf54, DCUN1D1, XRRA1, UGT2A1, ZNF436, CLK1, RDX, RP11-453N18.1, TOP2B, MAPK1IP1L, ROBO2, TIA1, HP1BP3, B3GAT2, ABHD4, ASPM,
ZNF827, ID4, GALR1, MYO10, GAD1, EPM2AIP1, SETBP1, PEX2, DCLRE1C, PDK1, CBX5, AKAP13, GGNBP1, THRAP3, NXNL2, SLITRK2, WTAP, ASCC1, CDCA7L, BCHE, COL22A1, H3-3B, NCKAP1L, SPATA13, SHISAL2A,
SEC22B, RP11-203I2.2, SP3, PARP15, CTD-2554C21.2, BEST3, PGM3, ACSM2B, SRGAP2, UBA6, SGPL1, CA12, PTBP2, HIP1, STT3A, LIMD1, CTCFL, CREB1, RND3, FKBP9, IL33, PFN2, XPO1, TRIM26, MT-CYB
